Organism: Schizosaccharomyces pombe
Source: Gene Ontology annotations
Aspect: cellular component
Evidence codes: IPI physical interaction

Genes annotated directly (2):
- ppe1: part of, IPI with ppe1 PMID:12773390
- ekc1 (protein phosphatase regulatory subunit Ekc1): part of, IPI with ppe1 PMID:12773390

Further genes annotated to more specific terms (19):
cnb1, dis2, nem1, nem2, paa1, pab1, par1, par2, ppa2, ppb1, pph3, ppn1, psy2, reg1, sds21, sds22, swd22, ypa1, ypa2

GO term: protein serine/threonine phosphatase complex
A complex, normally consisting of a catalytic and a regulatory subunit, which catalyzes the removal of a phosphate group from a serine or threonine residue of a protein.
Identifier: GO:0008287
Parent terms: is a phosphatase complex
Child terms with annotated genes: protein phosphatase type 2A complex (7); protein phosphatase type 1 complex (4); calcineurin complex (2); protein phosphatase 4 complex (2); Nem1-Spo7 phosphatase complex (2); DPS complex (3)
